Transcription factor: ZNF672 (zinc finger protein 672)
Species: Homo sapiens
Database: ChEA3 tissue library, hematopoietic
Content: genes co-expressed with the factor in samples of this tissue

Co-expressed genes (300):
RPL23AP34, C2orf72, MEPCE, RP11-444C12.1, NEK4P1, CTD-2008P7.7, KRTAP12-2, RP11-541G7.4, KRTAP19-11P, CST12P, OR3A5P, RP11-32B5.5, TAAR9, TRBV22OR9-2, APOA4, RP11-802H3.1, RP11-12N13.2, AC009237.10, CTB-14A14.1, RP5-1114G22.1, BCL2L12P1, OR9I3P, CSNK1G3, RP11-138C24.2, ZNF282,
ATE1OSP, SLC9B1P2, LYL1, EDDM3B, RP11-106E7.1, OR11J2P, RP11-19J5.1, GGT4P, HOXD11, RARB, RP11-402P6.9, RP11-402P6.15, AC079781.8, RP11-119H12.3, KLK8, IGLJ5, LARP7P4, VN1R28P, OR8D2, ACTRT2, RP13-77O11.12, MTND4LP20, AC093084.1, RP11-366M4.18, KRTAP10-13P,
CABP2, RP11-448K10.1, RP11-753C18.8, AP001425.14, OR5BN2P, RPS28P1, TMEM235, HSPE1P16, RBMXP2, LTN1, RP11-710E1.1, RPL35AP31, OR1G1, LINC02914, SPAG6, PPY2P, LEMD2, CDADC1, ATP6V0CP3, POU5F1P7, KRTAP10-11, NDUFB9P1, CCT6A, RP11-123J14.1, EPHX4,
PRR35, VN1R104P, AP3B2, RP11-143H17.1, DDRGK1, RP11-1137G4.4, RBM22P13, TRAV36DV7, RP4-633I8.3, RP11-321E2.12, RNF6P1, RP11-15P13.1, ZC3H14, EPO, AC003682.17, IGLVIV-66-1, ITPRID1, PDLIM1P1, TM6SF2, RP11-312B18.1, SMARCE1P2, RP11-41L14.1, AC027612.4, PITX3, CEACAM16,
SLC39A3, RPL22P22, HLFP1, RP13-643D4.1, RP11-794P6.2, AF196972.4, CCDC140, ZNF736P2Y, SFMBT1, RP11-718B12.1, H2AX, NCAN, MVD, RP11-341D18.5, HPRT1P2, OR7E10P, RP11-408E5.4, MACC1, RP11-667M19.1, RP11-268G12.2, DCDC1, RP11-511B7.1, ELOA3DP, COX5BP8, DLGAP2,
OR52K2, FIMP1, OR5M1, OR52E4, MAPK8IP1, RP11-10K17.3, OR56B2, RP11-338O1.3, TMPRSS15, EPHA3, DENND2D, STK11, RP11-302K17.4, OOSP2, BTNL9, SLC1A5, GML, POM121L4P, TMUB1, TSPY13P, TAC1, PSG1, RP11-414C16.1, HNRNPFP1, ACR,
TOMM40, TTLL12, ZNF513, RPL21P50, RP11-815I22.1, OR6L1P, RP11-546B8.6, OR2Y1, EIF4E1B, RP11-402P6.13, PIK3R2, RP11-340C20.3, MTG2, RAB40A, RCC2P1, SRIP2, RP11-23J18.1, AOX1, ZNF492, SURF1, ZNF653, NPRL3, RP11-639F1.1, ZNF705A, MTCO1P6,
FADS2, HECW2, CETN1, RP11-484L7.1, CDC34, VSTM1, RP6-159A1.2, RP11-707M1.9, ELAVL1, LONP1, XRCC3, ANKRD9, MAZ, RPL9P31, LSS, CTA-963H5.5, RP11-101E5.7, ZNF487, PCYT2, AC079776.4, MIPEPP1, RP11-676F20.2, ZNF442, CIZ1, RP11-326A13.3,
RP11-66B24.3, CENPVL3, KIFC1, PPP4C, ZNF705D, DHCR7, PSMD3, RP5-1087E8.2, ADSS1, RBMXP4, LIPF, FKBP4P7, RP11-312J18.3, CTB-50L17.10, ZFYVE9P1, ADAM30, LMNB1, UBE2S, TIPRL, PPP1R35, CDT1, IKBKGP1, VIPR2, DHCR24, TONSL,
MUS81, GDF15, PSG7, ANGPTL8, HMGA1, PLA2G3, AASDHPPT, ESRRA, CD22, TYMS, SIGLEC20P, RP11-639F1.2, SLCO1A2, FZR1, KLF2P4, PNLIPRP1, TENT2, SREBF2, SELENOO, PALMD, COL6A4P1, FADS1, CIR1P2, RP11-322L17.1, FASN,
L1TD1, RP11-732A19.1, ZNF823, EPHB4, LRWD1, NPHS2, CFAP206, RAC3, CYTH2, RP11-672F9.1, MTCO1P51, TFAMP2, EIF2B1, TRIM28, TBX1, PCK2, GPIHBP1, LECT2, FZD9, RYR2, MCM2, RPP25, RP11-108M12.2, FABP4, RPS26P35,
EEPD1, EFNA1, DDX3P3, RPL21P136, MKRN9P, NOL6, BOP1, RP11-163O19.8, TMEM250, ACKR5, RPS10P28, LMNB2, TRABD2A, PSAT1P4, LLGL1, ARID3C, COX6B1P3, CCNG1P1, AC007389.1, KLHL17, SLC25A1, FDXR, ADAD1P2, WI2-89927D4.1, ATP5MC1P3
